microRNA set: MEN1
Species: Homo sapiens
Database: miEAA, TransmiR Transcription factors precursor

microRNAs (6):
- hsa-mir-23a
- hsa-mir-23b
- hsa-mir-24-1
- hsa-mir-24-2
- hsa-mir-27a
- hsa-mir-27b
